lactate:proton symporter activity
Canis lupus familiaris, Gene Ontology annotations

Enables the transfer of a solute or solutes from one side of a membrane to the other according to the reaction: lactate (out) + H+ (out) = lactate (in) + H+ (in).

Identifier: GO:0015650
Synonyms: lactate:hydrogen porter activity; lactate:hydrogen symporter activity; lactate:proton porter activity
Parent terms: is a lactate transmembrane transporter activity; is a solute:proton symporter activity; is a secondary active monocarboxylate transmembrane transporter activity
Aspect: molecular function
Evidence codes: IBA biological aspect of ancestor; IEA electronic annotation

Genes annotated directly (3):
- LOC100686848 (monocarboxylate transporter 1-like): enables, IEA
- LOC119866851 (monocarboxylate transporter 1-like): enables, IBA; IEA
- SLC16A3 (solute carrier family 16 member 3): enables, IBA; IEA
